Disease: Polycystic Kidney Diseases
Species: Homo sapiens
Database: DisGeNET, curated associations
UMLS: C0022680
Class: Disease or Syndrome

Associated genes (6):
- PKD1 (polycystin 1, transient receptor potential channel interacting): score 0.90; CLINGEN, CTD; 14 papers
- PKD2 (polycystin 2, transient receptor potential cation channel): score 0.70; CLINGEN; 12 papers
- PRKCSH (PRKCSH beta subunit of glucosidase II): score 0.33; CTD; 1 papers
- SEC63 (SEC63 protein translocation regulator): score 0.32; CTD; 1 papers
- PMM2 (phosphomannomutase 2): score 0.30; GENOMICS_ENGLAND; 1 papers
- DNAJB11 (DnaJ heat shock protein family (Hsp40) member B11): score 0.30; GENOMICS_ENGLAND; 1 papers
